positive regulation of vacuole organization
Homo sapiens, miEAA, miRPathDB GO Biological process mature

microRNAs (1):
- hsa-miR-29b-3p
